# long QT syndrome 14

Organism: Rattus norvegicus
Source: Alliance of Genome Resources disease annotations
Evidence codes: IEA electronic annotation

A long QT syndrome that has material basis in dominant inheritance of mutation in the CALM1 gene on chromosome 14q32.11.

Associated genes (1):
- Calm1 (calmodulin 1): implicated via orthology, IEA based on CALM1 (Hsa)

Identifier: DOID:0110655
Synonyms: LQT14
Parent terms: is a autosomal dominant disease; is a long QT syndrome
